PRKACA (protein kinase cAMP-activated catalytic subunit alpha)
Homo sapiens, KEA3, Cheng.KSIN library

Content: kinase-substrate interactions compiled by Cheng and colleagues

Substrates (290):
FXYD1, CLDN3, EZR, ABCA1, PPP1R8, POU3F2, MYBPC3, HLCS, GSK3B, DTNB, APOBEC3G, TTN, TH, TRPV1, URI1, RHOA, GSK3A, FIP1L1, DACT1, TTF2, UHRF1, HSPB8, HSPB6, PAXBP1, LRP1,
KCNH2, CACNA1H, KCNJ13, GRIA1, TPH2, ADRB1, SMC3, VDR, BAD, PPP1R1B, CCND1, AKAP13, PTPN12, SNAI1, HRH1, CSDE1, H1-4, LASP1, RAP1A, RASSF1, SUN2, MSN, NFATC3, SMARCC2, PPP1R14C,
CBFA2T3, TRPV4, MATR3, TRIM28, STK24, PDE3B, PSMC5, PPP1R14A, CA9, RRAD, CAD, RET, PDE4B, VASP, NRIP2, PIN1, ARHGDIA, POLD3, NCF1, NF2, FRAT1, VIM, ZYX, DES, YWHAE,
NOXA1, KCNA4, EMD, CDK16, GEMIN2, DNAJC5, TGM2, APPL1, RB1, CTPS1, ACACA, NDE1, GRK1, YWHAH, NPM1, LARP1, GRK7, TBXA2R, CAPN2, KCNK9, RASGRF1, NFATC1, PKD1, RELA, RUVBL2,
PRDX5, NCOA3, SERPINF1, CUX1, HSP90AA1, DAXX, NFKB1, CD44, TAL1, AKAP9, SNUPN, ZHX1, PFKFB3, SGK1, SOX9, RAF1, AQP2, CRIP2, NPR1, MCOLN1, KCNK3, NR5A2, RGCC, PDE3A, GAS7,
NFATC4, PDE10A, GFAP, NDRG1, LCK, TRPM8, LRRFIP1, SRC, STUB1, H3-3A, FLNA, MAP2, MAPT, KSR1, BRSK2, SUFU, TP53, ESR1, SAFB2, CDKN2D, PDE4D, BCAM, HNRNPD, ABCB1, KCNJ2,
RXRA, NCOR1, PDE11A, ASIC1, CSDC2, GATA4, BMI1, SPTBN1, EXOSC5, LCP1, MC4R, GLI1, PLN, HCLS1, RPS19, DSP, NCOA4, CRHR1, HLA-A, MAP1LC3A, HSPB1, TNNI3, ATXN1, XRCC4, CTTN,
YWHAZ, CFTR, PLCG1, CIAO1, GNA13, RUNX1T1, NEUROD1, NDUFS4, TPPP, PPP1R13L, CBL, KDELR1, CIITA, VTN, NEDD4L, PJA2, DUOX1, STMN1, ARID3A, CREB1, KCNQ1, BIRC5, AVPR2, PRKAR2B, GLI3,
MDFI, ID2, KCNN2, TRIP10, ERBB2, KCNJ3, PPP1R1C, LIPE, HDAC8, CAMKK1, DNM1L, PRKAR1A, ITGB4, TAF10, ETV1, SRSF1, RGS13, ATP1A1, DAP3, GSTA4, PPP1R1A, RARA, EIF4ENIF1, TFAP2A, ETV5,
SREBF1, CDCA7L, PTPN7, CEBPB, CASP9, LRP6, NOS3, GAD1, MYLK, CSNK1A1, GMFB, PDE4A, AICDA, RCHY1, VHL, JADE1, CBX3, ESPL1, PFKFB2, ARFGEF1, ITGA4, DMTN, PLCB3, CTNNB1, XPO1,
MDM4, KCND2, ASAP2, CYP17A1, PHOX2A, CSRP3, RGS10, POU5F1, GATA3, IRF3, SLC4A4, AURKA, MYOM2, AQP5, HNRNPK, RYR2, RAP1B, PTBP1, ANXA1, RBM19, HSF1, HDAC5, WT1, CUL5, PAH,
PDE4C, PDE5A, ALOX5, SRF, CHAF1B, RGS14, PHAX, PSMA8, PPP1R9A, SEC14L2, GFPT1, SNAPIN, NASP, CYP3A4, PPP2R5D
